Organism: Canis lupus familiaris
Source: Gene Ontology annotations
Aspect: molecular function
Evidence codes: IEA electronic annotation

Genes annotated directly (1):
- SUCLA2: enables, IEA

GO term: malate-CoA ligase activity
Catalysis of the reaction: ATP + malate + CoA = ADP + phosphate + malyl-CoA.
Identifier: GO:0050074
Parent terms: is a CoA-ligase activity
